Organism: Homo sapiens
Source: Harmonizome dataset GeneSigDB Published Gene Signatures
Set type: PubMedID
Association: gene-PubMedID associations by PubMedID of publication reporting gene signature
Measurement: association by data aggregation

Genes (285):
STARD10, DNAAF11, ROGDI, YBX1, IMPA2, TTC8, LONRF2, CYB5R1, AR, DCPH1, MLPH, VAV3, RBM47, CSRP2, SPDEF, SLC39A6, MYB, CCND1, TCF7L1, KRT7, TFF3, PHGDH, ASS1, SLC67A1, KCTD6,
RBMS1, EFHC1, FAM171A1, CISH, QDPR, TBC1D9, PARD6B, NPRL2, AGR2, B3GNT5, MREG, BCL11A, POLR3K, SCUBE2, ARL4C, NPDC1, ECI1, NHERF1, ATOSA, FAM234B, CHST11, TMEM123, SLC27A2, TTLL4, COX6C,
PFKP, TMC4, UBE2E3, ANXA9, ODC1, ZMYND10, GREB1, PELI1, ELOVL2, IKBKB, PREX1, RNF145, ST8SIA1, LBR, SOD2, CSAD, CDK2AP1, NAT1, IGF1R, PRR15, FOXC1, CCDC170, FAAH, MOAP1, BCAS4,
NOVA1, MINDY1, RAB26, KIAA0040, FBP1, ADIRF, INPP5J, YBX3, SALL2, ADCY9, MAGED2, SUN2, PLCG2, INPP4B, ANKRA2, ACOT9, NCK2, VGLL1, CSTB, SCNN1A, PRNP, CERS2, ERBB3, PLAGL1, CPEB2,
RABEP1, NDUFA2, MYO5C, SOX10, TPBG, P4HTM, ARL3, SERPINA5, TCEAL1, SCPEP1, CHMP2A, MACIR, STC2, HSD17B4, CA12, PIGT, SLPI, CXCL1, C1R, TMBIM6, RETREG1, KCNK15, TUT4, SYBU, GSTP1,
AKR7A3, IFT88, LMO4, CX3CL1, JADE2, RARA, RMND5B, RBKS, KIAA0232, MYG1, EVL, TSPAN13, PUM3, SOX11, FABP7, KCNN4, MID1, PNRC1, RALGPS1, NME5, TCEAL4, LRBA, MALL, THSD4, ABAT,
TOB1, PSAT1, KCTD3, LDHB, GABRP, WWP1, HPN, MICALL1, TFF1, TRIM2, SUSD3, AGR3, SKP1, MRTFB, MPP2, RGMA, SMCO4, RERG, TESMIN, DACH1, GFRA1, CTSC, MYO10, TUBB6, RNF103,
REEP5, ITM2C, UGCG, SCCPDH, DCAF10, DAPK1, NKAIN1, MSL3, TNFAIP3, SFRP1, NECTIN2, RMND1, TES, RAB17, LPIN1, BTG3, CFAP184, CRYAB, SLC16A6, EVA1B, SIAH2, ALDH1A3, DNAJC12, SIRPA, FAM174B,
GPM6B, NME3, GPRC5B, SLC5A6, AFF3, ACADSB, CXXC5, REPS2, COG2, MAPT, ZNF587, HHAT, PLOD1, KRT18, KLF5, IRX5, EGFR, RUNX3, NFIL3, TCTN1, KRT16, GPD1L, CDK17, SLC22A5, RARRES1,
WFS1, TMBIM4, SEL1L3, HAGH, GATA3, CDC50B, FUT8, SLC19A2, IRS1, ERBB4, TJP3, MCCC2, ZNF552, PRKX, MAPRE2, MED13L, SIGIRR, PROM1, PLIN2, IL6ST, PTP4A2, PIERCE1, TRIM29, MISP, EN1,
CELSR1, CACNA2D2, RHOB, CHAD, TSPAN1, PDZK1, NFIB, FAM174A, BCL2, SSH3, CDH3, CELSR2, S100A8, MSN, GAMT, EEF1A2, CLSTN2, XBP1, KDM4B, CYP2B6, LYN, CREB3L2, TPRG1, ESR1, ANXA1,
APBB2, DNALI1, UQCRH, FAT1, FOXA1, DSC2, CIRBP, NECAB3, WWTR1, HMGCL

Set: 18662380-S3-ESR1
Study: PMID:18662380
Link: http://genesigdb.org/genesigdb/signaturedetail.jsp?signatureId=18662380-S3-ESR1
